# general transcription initiation factor activity

Organism: Candidozyma auris
Source: Gene Ontology annotations
Aspect: molecular function
Evidence codes: IEA electronic annotation

A molecular function required for core promoter activity that mediates the assembly of the RNA polymerase holoenzyme at promoter DNA to form the pre-initiation complex (PIC). General transcription factors (GTFs) bind to and open promoter DNA, initiate RNA synthesis and stimulate the escape of the polymerase from the promoter. Not all subunits of the general transcription factor are necessarily present at all promoters to initiate transcription. GTFs act at each promoter, although the exact subunit composition at individual promoters may vary.

Genes annotated directly (1):
- B9J08_003075: enables, IEA

Further genes annotated to more specific terms (16):
- B9J08_000137
- B9J08_000750
- B9J08_000762
- B9J08_001354
- B9J08_001378
- B9J08_001400
- B9J08_002580
- B9J08_003013
- B9J08_003545
- B9J08_003862
- B9J08_003990
- B9J08_004025
- B9J08_004340
- B9J08_004806
- B9J08_005113
- B9J08_005119

Identifier: GO:0140223
Synonyms: basal transcription factor activity; general transcription factor activity; GTF activity
Parent terms: is a molecular_function
Child terms with annotated genes: RNA polymerase III general transcription initiation factor activity (4); RNA polymerase I general transcription initiation factor activity (1); RNA polymerase II general transcription initiation factor activity (11)
